Organism: Rattus norvegicus
Source: Rat Genome Database disease ontology annotations
Evidence codes: ISO sequence orthology

Genes annotated directly (1):
- Upf3b (UPF3B, regulator of nonsense mediated mRNA decay): ISO from CTD; ISO from OMIM; ISO from ClinVar PMID:16199547

Disease: syndromic X-linked intellectual disability 14
A syndromic X-linked intellectual disability characterized by mild to severe intellectual disability, autistic features, slender build, poor musculature, long, thin face, high-arched palate, high nasal bridge, and pectus deformities that has material basis in mutation in the UPF3B gene on chromosome Xq24.
Identifier: DOID:0060821
Synonyms: MRXS14; syndromic X-linked intellectual developmental disorder 14; syndromic X-linked mental retardation 14
Parent terms: is a syndromic X-linked intellectual disability
